M15.11
Homo sapiens, BloodGen3 blood transcription modules

Module aggregate: A6
Method: co-expression across 16 blood transcriptome conditions

Genes (49):
- COA6 (cytochrome c oxidase assembly factor 6)
- ASMTL (acetylserotonin O-methyltransferase like)
- HINFP (histone H4 transcription factor)
- DTD1 (D-aminoacyl-tRNA deacylase 1)
- MUL1 (mitochondrial E3 ubiquitin protein ligase 1)
- WDR7 (WD repeat domain 7)
- SLC38A9 (solute carrier family 38 member 9)
- CYREN (cell cycle regulator of NHEJ)
- RPL28 (ribosomal protein L28)
- TTC5 (tetratricopeptide repeat domain 5)
- ABHD10 (abhydrolase domain containing 10, depalmitoylase)
- AAMDC (adipogenesis associated Mth938 domain containing)
- HS.567759
- HS.60257
- DAAM1 (dishevelled associated activator of morphogenesis 1)
- MLST8 (MTOR associated protein MLST8)
- SUGT1 (SGT1 assembly cochaperone of MIS12 kinetochore complex)
- SLC37A1 (solute carrier family 37 member 1)
- ANXA2 (annexin A2)
- TTC33 (tetratricopeptide repeat domain 33)
- POLR2D (RNA polymerase II subunit D)
- PDS5B (PDS5 cohesin associated factor B)
- TCF20 (transcription factor 20)
- RSRC2 (arginine and serine rich coiled-coil 2)
- SEMA4F (ssemaphorin 4F)
- PSME1 (proteasome activator subunit 1)
- SNX1 (sorting nexin 1)
- DTNBP1 (dystrobrevin binding protein 1)
- ATG5 (autophagy related 5)
- KCTD9 (potassium channel tetramerization domain containing 9)
- PBRM1 (polybromo 1)
- NKAPD1 (NKAP domain containing 1)
- LSM8 (LSM8 homolog, U6 small nuclear RNA associated)
- UQCR10 (ubiquinol-cytochrome c reductase, complex III subunit X)
- PARP11 (poly(ADP-ribose) polymerase family member 11)
- GBF1 (golgi brefeldin A resistant guanine nucleotide exchange factor 1)
- SFXN4 (sideroflexin 4)
- SYNE2 (spectrin repeat containing nuclear envelope protein 2)
- CALU (calumenin)
- MBD1 (methyl-CpG binding domain protein 1)
- PGM2L1 (phosphoglucomutase 2 like 1)
- ANKRD28 (ankyrin repeat domain 28)
- GDAP2 (ganglioside induced differentiation associated protein 2)
- PNPLA8 (patatin like domain 8, phospholipase A2)
- ALKBH1 (alkB homolog 1, histone H2A dioxygenase)
- CSPP1 (centrosome and spindle pole associated protein 1)
- USP48 (ubiquitin specific peptidase 48)
- PRPF38B (pre-mRNA processing factor 38B)
- BMPR2 (bone morphogenetic protein receptor type 2)
